# sulfate assimilation

Organism: Danio rerio
Source: Gene Ontology annotations
Aspect: biological process
Evidence codes: IEA electronic annotation

The pathways by which inorganic sulfate is processed and incorporated into sulfated compounds.

Genes annotated directly (1):
- papss2b (3'-phosphoadenosine 5'-phosphosulfate synthase 2b): involved in, IEA

Identifier: GO:0000103
Synonyms: sulphate assimilation
Parent terms: is a sulfur compound metabolic process
